mitochondrial complex III deficiency nuclear type 7
Rattus norvegicus, Rat Genome Database disease ontology annotations

A mitochondrial complex III deficiency that has material basis in homozygous mutation in the UQCC2 gene on chromosome 6p21.

Identifier: DOID:0080116
Synonyms: MC3DN7
Parent terms: is a mitochondrial complex III deficiency
Evidence codes: ISO sequence orthology

Genes annotated directly (1):
- Uqcc2 (ubiquinol-cytochrome c reductase complex assembly factor 2): ISO from OMIM; ISO from ClinVar PMID:25741868
